Gene set: GOBP_MRNA_METHYLGUANOSINE_CAP_DECAPPING
Species: Mus musculus
Database: MSigDB 2026.2.Mm, GO biological process
Description: mRNA methylguanosine-cap decapping
Exact source: GO:0110156

Members (19):
- Nudt12 (nudix hydrolase 12)
- Epha4 (Eph receptor A4)
- Cnot7 (CCR4-NOT transcription complex, subunit 7)
- Patl1 (protein associated with topoisomerase II homolog 1 (yeast))
- Dcp1a (decapping mRNA 1A)
- Pan3 (PAN3 poly(A) specific ribonuclease subunit)
- Dcps (decapping enzyme, scavenger)
- Dcp1b (decapping mRNA 1B)
- Cnot4 (CCR4-NOT transcription complex, subunit 4)
- Patl2 (protein associated with topoisomerase II homolog 2 (yeast))
- Eif4enif1 (eukaryotic translation initiation factor 4E nuclear import factor 1)
- Edc4 (enhancer of mRNA decapping 4)
- Dcp2 (decapping mRNA 2)
- Caprin1 (cell cycle associated protein 1)
- Zfp36 (zinc finger protein 36)
- Edc3 (enhancer of mRNA decapping 3)
- Fmr1 (fragile X messenger ribonucleoprotein 1)
- Lsm1 (LSM1 homolog, mRNA degradation associated)
- Noct (nocturnin)
